Organism: Macaca mulatta
Source: Gene Ontology annotations
Aspect: biological process
Evidence codes: IBA biological aspect of ancestor; IEA electronic annotation

Genes annotated directly (2):
- XRN1 (5'-3' exoribonuclease 1): involved in, IEA; IBA
- SKIC3 (SKI3 subunit of superkiller complex): involved in, IBA; IEA

Genes annotated directly: involved in, IBA (8):
EXOSC3, DXO, MRTO4, XRN2, NCBP2L, EXOSC2, A0A5F8A835, NCBP2

Genes annotated directly: involved in, IEA (19):
- AGO1 (argonaute RISC component 1)
- DDX5 (DEAD-box helicase 5)
- DHX34 (DExH-box helicase 34)
- DIS3 (DIS3 homolog, exosome endoribonuclease and 3'-5' exoribonuclease)
- DIS3L2 (DIS3 like 3'-5' exoribonuclease 2)
- EXOSC10 (exosome component 10)
- EXOSC4 (exosome component 4)
- EXOSC9 (exosome component 9)
- LSM1 (LSM1 homolog, mRNA degradation associated)
- LSM4 (LSM4 homolog, U6 small nuclear RNA and mRNA degradation associated)
- LSM7 (LSM7 homolog, U6 small nuclear RNA and mRNA degradation associated)
- NBAS (NBAS subunit of NRZ tethering complex)
- PNRC1 (proline rich nuclear receptor coactivator 1)
- PNRC2 (proline rich nuclear receptor coactivator 2)
- RC3H1 (ring finger and CCCH-type domains 1)
- SKIC2 (SKI2 subunit of superkiller complex)
- SKIC8 (SKI8 subunit of superkiller complex)
- THRAP3 (thyroid hormone receptor associated protein 3)
- UPF1 (UPF1 RNA helicase and ATPase)

Further genes annotated to more specific terms (64):
PARN, ERH, CNOT1, EXOSC8, SMG8, SWT1, CNOT2, CNOT8, MAGOH, DCP2, EDC4, DCP1B, UPF3A, PAN2, PDE12, EIF4A3, TESK1, A0A5F7ZBM1, PATL1, SMG1, ZFP36L2, PELO, RBM8A, PDE6C, ZFP36L1,
MYEF2, CSDE1, RC3H2, NCBP1, CNOT6, PYM1, EDC3, ANGEL1, EXOSC1, PABPN1L, SAMD4B, EXOSC7, SMG7, PNLDC1, DCPS, PATL2, CNOT4, PAN3, MTPAP, MAGOHB, ATM, SAMD4A, HBS1L, SMG5, SMG6,
N4BP2, UPF2, CNOT7, CNOT3, NOCT, ZFP36, HNRNPM, TENT2, EIF3E, EXOSC5, DCP1A, ZCCHC7, SMG9, UPF3B

GO term: nuclear-transcribed mRNA catabolic process
The chemical reactions and pathways resulting in the breakdown of nuclear-transcribed mRNAs in eukaryotic cells.
Identifier: GO:0000956
Synonyms: nuclear mRNA breakdown; nuclear mRNA catabolism; nuclear mRNA degradation
Parent terms: is a mRNA catabolic process
Child terms with annotated genes: nuclear-transcribed mRNA catabolic process, nonsense-mediated decay (24); nuclear-transcribed mRNA catabolic process, deadenylation-dependent decay (27); nuclear-transcribed mRNA poly(A) tail shortening (15); deadenylation-dependent decapping of nuclear-transcribed mRNA (6); nuclear-transcribed mRNA catabolic process, deadenylation-independent decay (6); nuclear-transcribed mRNA catabolic process, non-stop decay (6); nuclear-transcribed mRNA catabolic process, no-go decay (6); nuclear mRNA surveillance (15); histone mRNA catabolic process (8)
